Transcription factor: YBX1 (Y-box binding protein 1)
Species: Homo sapiens
Database: ChEA3 tissue library, upper GI
Content: genes co-expressed with the factor in samples of this tissue

Co-expressed genes (300):
XRCC6P2, CCT5, HOXD11, IQCJ-SCHIP1, EIF5A, VAX2, SLC9A3P2, HMX1, YBX1P2, SSTR5, NEK2P4, MYBL2, HDGF, RP11-989E6.13, SSU72L5, PKM, GJA3, CCT6A, AL021546.6, ANXA2P1, SSU72L2, ULBP3, LMNB1, SRP9P1, FAM53A,
KLK14, RP11-262H14.5, TIGD3, PSPHP1, YWHAG, KRT9, FSCN1, FOXM1, TEX19, UBQLN4P1, PFN1, HOXD13, HSPE1P3, POTEF, TLX1, TSSK5P, RP11-244F12.1, ALG1L6P, ALX4, CCT5P2, SCD, RANP1, HNRNPA1P8, RP5-961K14.1, SLC25A5P5,
TSSK6, GEMIN8P4, EIF4H, HNRNPA3P12, RANGAP1, EEF1A1P16, PRPS1P2, EGFR, C1QL4, LHX3, VOPP1, CDH3, CHCHD2P8, KRT8P14, NECAB2, PPIAP9, YWHAZP2, MCM7, ACTL8, VAV2, HSPD1, HOXD12, ACTBP1, FAM201B, RP11-500M8.7,
MTX1LP, CRYBB2, COL17A1, RP11-603B24.2, ABHD17AP4, MSN, AHCY, PDIA3, XRCC6, FIBCD1, GAPDHP58, NOLC1, CSE1L, SENP3-EIF4A1, CCT3, SPANXA1, SPANXA2, CDC25B, ESPNL, GOT2, WNT3A, KLK6, RP4-641G12.4, GAPDHP69, GAPDHP38,
GAPDHP65, FASN, PLK1, PAX7, MTSS2, DUSP5P1, INHA, HNRNPA3P10, NRG1, NCAPD2, RP11-61N20.3, CAV1, KPNA2, POM121, RP11-216L13.21, CHCHD2P2, RP11-146E13.5, SPANXC, SNRPFP1, KRT74, MYOF, DARS2, NSUN2, RP11-447H19.1, MCM4,
KRT18P28, HTR6, HOXC10, HMGA1P1, CS, RP11-274B21.4, IRAK1, KCNJ5-AS1, AC090945.1, CHCHD2, EIF4A1P7, KRT8P13, LPCAT1, ARTN, PKMP5, KLK9, RANP6, FERMT1, TUBB2BP1, RP11-598P20.3, YWHAZP4, PRNP, HMGA1P8, HOXC13, ACTBP2,
PADI3, POTEKP, POLD2P1, SAPCD2, SH2D2A, HSPD1P5, NUCLEOLIN, NUP188, XRCC6P5, ANLN, G6PD, RP11-5P18.10, ZNF572, TPX2, TVP23C-CDRT4, KRT8P48, SCDP1, RP11-571M6.15, OXCT2, EIF3B, RP11-540B6.2, GOLGA8K, WNT7B, NUP210, AJUBA,
RPSAP76, GART, AC097711.1, HNRNPA1P26, AC018641.7, EIF4G1, RPL9P29, BNIP3P11, TUBB4B, PCNPP1, ALPP, PXN, HNRNPA3P1, RFWD3, EEF1A1P26, LDHA, NDC1, HOXC9, CYP2F2P, ARF3, UCN2, CAPN1, PKDREJ, RP11-343C2.11, ACTG1P15,
CEP55, GAPDH, HNRNPA1P59, EN1, HSPE1-MOB4, MMP14, CTD-2033A16.2, GTF2IP5, AC005336.4, NOP2, SLC3A2, PSME2P2, SUMF2, HMGA1, HNRNPA1P28, SUPT16H, MT-CO1, TIMCCP1, EIF3C, TPD52L2, EIF4A1P10, HNRNPKP1, TPI1P2, ITGA6, KRT8P8,
EIF5AP4, HSP90AB1, GPC1, ANXA8, SLC7A5, NONO, VSTM5, TPM3, ANXA2P3, RPS2P5, EEF1A2, LGALS3BP, ANKRD63, RBMXP2, SETP14, ZNF488, PPIAL4C, ACTG1P11, ACTG1P2, TP53TG5, RP11-630I5.1, AC078899.1, GAPDHP21, RPN2, PSPH,
KRT8P7, AC002985.3, MYBBP1A, OR2AG2, KRT8P18, RP11-390G14.1, ELF4, MCM2, ANKRD52, IARS2, LMNA, SPR, TKT, SF3B3, SNRPB, ACTG1P19, PPP1R26, SURF4, DEFB126, RP11-550F7.1, NSMF, NKX1-2, GAPDHP29, ATP5F1B, BNC1,
RPS6KA4, SLC25A5, MYH9, POLR2A, ADAR, LAMA5, ISY1-RAB43, GNRHR2P1, CTC-512J14.7, CTD-2313D3.1, PCNA, ACTG1P24, ADRA1B, PSMD2, RP5-850E9.3, RPS4XP3, NUDT4B, NUDT4P2, RP11-69M1.3, SLC7A8, MATN3, PTBP1, HOXD9, RP11-651P23.4, GANAB
